Set: HP_PERIPHERAL_ARTERIOVENOUS_FISTULA
Species: Homo sapiens
Database: MSigDB 2026.2.Hs, Human Phenotype Ontology
Description: Peripheral arteriovenous fistula
Exact source: HP:0100784

Members (8):
ACVRL1, AGGF1, ENG, EPHB4, GDF2, PIK3CA, RASA1, SMAD4
